Organism: Gallus gallus
Source: Gene Ontology annotations
Aspect: molecular function
Evidence codes: IBA biological aspect of ancestor; IEA electronic annotation; ISS sequence or structural similarity

Genes annotated directly (6):
- ARF6 (ADP ribosylation factor 6): enables, ISS; IEA
- RAB10 (RAB10, member RAS oncogene family): enables, IEA; ISS
- RAB5C (RAB5C, member RAS oncogene family): enables, ISS; IEA
- RASEF (RAS and EF-hand domain containing): enables, IBA; IEA
- RHOT1 (ras homolog family member T1): enables, IEA; ISS
- RHOT2 (ras homolog family member T2): enables, IEA; ISS

Genes annotated directly: enables, IEA (26):
A0A8V0Z084 A0A8V1ABB1 DYNC1LI1 GNAI3 HRAS MIEF1 NME3 RAB14 RAB17 RAB21 RAB22A RAB28 RAB31 RAB35 RAB7A RAB7L1 RAB8B RALA RAN RAP1B RAP2A RAP2B RRAGC RRAGD SRP54
TRIM23

Genes annotated directly: enables, ISS (4):
GNAI1, RAB18, RAB5B, RAB8A

GO term: GDP binding
Binding to GDP, guanosine 5'-diphosphate.
Identifier: GO:0019003
Parent terms: is a guanyl ribonucleotide binding; is a anion binding
